Set: Generalized Epilepsy with Febrile Seizures Plus
Species: Homo sapiens
Database: Enrichr library DisGeNET
Set type: genes associated with a disease
Resource: https://www.disgenet.org

Genes (11):
ADGRV1, ADRA1D, GABRD, GABRG2, KCNQ3, PRRT2, SCN1A, SCN1B, SCN2A, SCN9A, STX1B
